Organism: Xenopus laevis
Source: Gene Ontology annotations
Aspect: biological process
Evidence codes: IEA electronic annotation

Genes annotated directly (2):
- notch2.L (notch 2 L homeolog): acts upstream of or within, IEA
- notch2.S (notch 2 S homeolog): acts upstream of or within, IEA

GO term: cellular response to tumor cell
Any process that results in a change in state or activity of a cell (in terms of movement, secretion, enzyme production, gene expression, etc.) as a result of a stimulus from a tumor cell.
Identifier: GO:0071228
Parent terms: is a response to tumor cell; is a cellular response to biotic stimulus
